uncultured bacterium CSLC2: curated Gene Ontology annotations
Source: UniProt-GOA
Evidence codes: IPI physical interaction

identical protein binding (molecular function, GO:0042802)
- Q8KNZ7 (N-acyl amino acid synthase FeeM catalytic core domain-containing protein): enables, IPI with UniProtKB:Q8KNZ7 PMID:16962973
